Organism: Mus musculus
Source: Alliance of Genome Resources curated wild-type expression
Aspect: anatomical structure

Genes expressed here (1):
- Cdh2 (cadherin 2): (TS23, RNA in situ) PMID:21267068

Structure: T1 annulus fibrosus
Identifier: EMAPA:19492
Parent terms: is a annulus fibrosus; part of T1 intervertebral disc
